Cell type: CD8+ T cell, Prostate
Species: Homo sapiens
Database: CellMarker 2.0
Cell Ontology: CL:0000625
Papers: High dose-rate brachytherapy of localized prostate cancer converts tumors from cold to hot. Journal for immunotherapy of cancer 2020 (PMID 32581061)
Tissue: Prostate
Condition: normal

Marker genes (4):
- CD3: review (PMID 32581061)
- CD8A (CD8 subunit alpha): reported as CD8; review (PMID 32581061)
- GZMB (granzyme B): review (PMID 32581061)
- PTPRC (protein tyrosine phosphatase receptor type C): reported as CD45; review (PMID 32581061)
